negative regulation of telomere maintenance via telomerase
Xenopus tropicalis, Gene Ontology annotations

Any process that stops, prevents, or reduces the frequency, rate or extent of the addition of telomeric repeats by telomerase.

Identifier: GO:0032211
Synonyms: down regulation of telomere maintenance via telomerase activity; down-regulation of telomere maintenance via telomerase activity; downregulation of telomere maintenance via telomerase activity
Parent terms: is a regulation of telomere maintenance via telomerase; is a negative regulation of telomere maintenance via telomere lengthening; is a negative regulation of DNA biosynthetic process
Regulates: negatively regulates telomere maintenance via telomerase
Aspect: biological process
Evidence codes: IBA biological aspect of ancestor

Genes annotated directly (2):
- ten1 (TEN1 CST complex subunit): involved in, IBA
- acd (ACD shelterin complex subunit and telomerase recruitment factor): involved in, IBA
